GO term: negative regulation of receptor internalization
Species: Homo sapiens
Database: Gene Ontology annotations
Description: Any process that stops, prevents, or reduces the frequency, rate or extent of receptor internalization.
Identifier: GO:0002091
Synonyms: down regulation of receptor internalization; down-regulation of receptor internalization; downregulation of receptor internalization
Parent terms: is a regulation of receptor internalization; is a negative regulation of receptor-mediated endocytosis
Regulates: negatively regulates receptor internalization
Child terms with annotated genes: negative regulation of G protein-coupled receptor internalization (2)
Aspect: biological process
Evidence codes: IBA biological aspect of ancestor; IDA direct assay; IEA electronic annotation; IGI genetic interaction; IMP mutant phenotype; ISS sequence or structural similarity

Genes annotated directly (13):
- ANKRD13A (ankyrin repeat domain 13A): involved in, IMP (has input EGFR) PMID:22298428; IEA
- ANKRD13B (ankyrin repeat domain 13B): involved in, IMP (has input EGFR) PMID:22298428; IEA
- ANKRD13D (ankyrin repeat domain 13D): involved in, IMP (has input EGFR) PMID:22298428; IEA
- ANXA2 (annexin A2): involved in, IDA PMID:18799458
- ATXN2 (ataxin 2): involved in, IMP PMID:18602463
- DLG4 (discs large MAGUK scaffold protein 4): involved in, ISS
- LRPAP1 (LDL receptor related protein associated protein 1): involved in, IGI with ComplexPortal:CPX-1134, UniProtKB:P04925 (has input PRNP) PMID:23386614; IBA
- MIR199A1 (microRNA 199a-1): involved in, IDA (has input LDLR; occurs in hepatocyte) PMID:26163491; IDA (has input TFRC) PMID:26163491
- MTMR2 (myotubularin related protein 2): involved in, ISS; IEA
- PCSK9 (proprotein convertase subtilisin/kexin type 9): involved in, IDA PMID:18799458
- RIN3 (Ras and Rab interactor 3): acts upstream of or within, IMP (has input KIT; occurs in mast cell) PMID:23185384
- SDCBP (syndecan binding protein): involved in, IMP (has input TGFB1) PMID:25893292
- WDR54 (WD repeat domain 54): involved in, IMP PMID:30458214

Complexes and other annotated entities (1):
- ANXA2-PCSK9 complex: involved in, IDA PMID:18799458

Further genes annotated to more specific terms (2):
UBQLN2, NECAB2
